Set: HCC1419 BREAST
Species: Homo sapiens
Database: Enrichr library Cancer Cell Line Encyclopedia
Set type: genes highly expressed in a cancer cell line relative to other lines
Resource: https://portals.broadinstitute.org/ccle/home

Genes (326):
ABCC11, ACADSB, ACER1, ACOT6, ACOX2, ADGRV1, ADNP, AGR3, AKR7A3, ALDH3B2, ALDH4A1, ALKBH5, ANKRD30A, ANKRD30B, APOF, AR, ARFGEF2, ARFGEF3, ARFRP1, ARHGAP39, ARRDC1, ASCL2, ATG16L1, ATP13A4, ATP1A2,
ATP6V0A4, ATP6V1C1, AZGP1, AZIN1, BCAS1, BCAS4, BLTP2, BPIFB1, BRINP3, C2CD4A, C8orf33, C9orf152, CA3, CA5B, CACFD1, CACNA1D, CACNG1, CALCOCO2, CAPN13, CAPN9, CAPS, CASZ1, CATSPERB, CATSPERG, CCDC149,
CDH10, CDK5RAP3, CDYL2, CEACAM7, CFAP92, CHD6, CHRAC1, CIB3, CIB4, CISH, CITED4, CLN3, COMMD5, COX8A, CRAT, CRISP3, CRYM, CSTF1, CTNND2, CYP2B7P, CYP4Z2P, DERL1, DLX3, DNAJC5, DOP1B,
DSCAM-AS1, DYNLRB2, EEIG1, EFCC1, EFHD1, EHMT1, ELAPOR1, ELF5, ENPP1, EPB41L4A, EPB41L4A-DT, EPO, ERBB2, ESR1, F7, FAM174B, FAM209B, FAM91A1, FBXO27, FRS2, GABRD, GAPVD1, GNA14, GNMT, GOLGA1,
GOLGA2, GPAA1, GRB7, GRINA, GSPT1, GUCD1, GUCY1A1, HCAR1, HDAC11, HID1, HIGD1A, HOMEZ, HOXC11, HPX, HS3ST6, HS6ST3, HSD17B1, IFT140, IL20RA, IRGQ, KDM2A, KIFC2, KLF8, KMO, KRT15,
LINC02880, LOC100287813, LOC100289255, LOC100506013, LOC100506365, LOC100506418, LOC100506428, LOC100507277, LOC100507516, LOC286149, LOC388882, LOC440335, LRRC14, LRRC31, LRRC37A3, LRRK2, MAF1, MARK2, MED23, MED9, MIA3, MICOS10, MIEF2, MIEN1, MMP25,
MOCS3, MRPL13, MRPL27, MS4A7, MTBP, MTCL2, MTMR12, MUC2, MUCL1, MYRIP, NAPA, NDUFAF6, NELFCD, NFE2L1, NIPAL2, NRK, NUDT16L1, NXNL2, NXPH1, NXPH3, OTUB1, PADI2, PARD6B, PAXX, PCDHB4,
PCMTD2, PDK2, PDXDC1, PDZD2, PGAP3, PHB1, PHF12, PITPNM1, PLAAT2, PNMT, PNPLA2, PNPO, POLR2K, PP14571, PPFIA3, PPP1R16A, PPP1R3D, PRLR, PRPF6, PRR15L, PRSS27, PSCA, PSMA5, PWWP3B, PXMP4,
RAB3D, RABEP1, RABEP2, RAD21, RAD21-AS1, RAE1, RALGAPB, RASD1, RECQL4, REEP1, REPS2, RERG, RFX6, RGL2, RGS22, RHOB, RIPOR3, RMDN1, RNF103, RNF139, RNF19A, RTF2, RTN3, RTN4RL1, SCGB2A2,
SCGN, SEC16A, SERHL2, SGSM1, SHARPIN, SIPA1L3, SLAIN2, SLC12A1, SLC22A23, SLC2A4RG, SLC35E1, SLC51A, SLC7A13, SLC9A2, SLITRK6, SLURP1, SMCR8, SNF8, SNX11, SNX16, SP2, SPAG1, SPDEF, SPNS2, SPOP,
SPTSSB, SRARP, SREBF1, SSNA1, STARD10, STARD3, STAU1, STX16, SULT2B1, SUPT6H, SYCP2, SYT9, TDO2, TFAP2C, TFF1, TFF3, TGFB3, TH, THEM6, TINCR, TJP3, TMEM62, TMEM86A, TOM1L2, TOP3A,
TP53INP1, TPD52L2, TPPP3, TPRN, TRAPPC9, TRIM3, TRPS1, TRPV1, TSPYL1, TTC19, TTC36, TTC39A, TYW2, UBE2Z, UCKL1, UGT2B15, UPK1A, UTP23, VAPB, VIRMA, VPS13B, VPS28, VTCN1, WASHC5, WDR26,
WNK4, WWP1, XK, XKRX, XYLT2, ZBTB6, ZBTB7A, ZDHHC8BP, ZFAND1, ZFTRAF1, ZFYVE19, ZGPAT, ZHX1, ZNF16, ZNF250, ZNF251, ZNF252P, ZNF252P-AS1, ZNF34, ZNF552, ZNF572, ZNF652, ZNF689, ZNF7, ZSWIM1,
ZSWIM7
